# enzyme regulator activity (GO:0030234)

Organism: Homo sapiens
Source: miEAA, GO Annotations indirect mature

microRNAs (212):
hsa-miR-4421, hsa-miR-5581-3p, hsa-miR-7703, hsa-miR-3121-5p, hsa-miR-4786-5p, hsa-miR-6779-5p, hsa-miR-6801-5p, hsa-miR-34a-5p, hsa-miR-6720-5p, hsa-miR-186-5p, hsa-miR-24-3p, hsa-miR-10a-5p, hsa-miR-99b-3p, hsa-miR-106b-5p, hsa-miR-4271, hsa-miR-596, hsa-miR-887-5p, hsa-miR-190a-3p, hsa-miR-542-3p, hsa-miR-3689c, hsa-miR-6825-5p, hsa-miR-4270, hsa-miR-4252, hsa-miR-5586-3p, hsa-miR-2115-5p,
hsa-miR-4736, hsa-miR-6086, hsa-miR-1827, hsa-miR-769-5p, hsa-miR-297, hsa-miR-4316, hsa-miR-574-5p, hsa-miR-6780a-5p, hsa-miR-4514, hsa-miR-3689b-3p, hsa-miR-939-3p, hsa-miR-4779, hsa-miR-6849-3p, hsa-miR-3663-5p, hsa-miR-6865-5p, hsa-miR-92a-3p, hsa-miR-6764-5p, hsa-miR-4659a-5p, hsa-let-7b-5p, hsa-miR-15a-5p, hsa-miR-1207-5p, hsa-miR-764, hsa-miR-6729-5p, hsa-miR-4329, hsa-miR-208a-5p,
hsa-miR-4743-3p, hsa-miR-548s, hsa-miR-4659b-5p, hsa-miR-31-5p, hsa-miR-3616-5p, hsa-miR-3925-3p, hsa-miR-4785, hsa-miR-4283, hsa-miR-4793-3p, hsa-miR-6848-5p, hsa-miR-661, hsa-miR-371a-5p, hsa-miR-4251, hsa-miR-4668-5p, hsa-miR-3924, hsa-miR-542-5p, hsa-miR-1264, hsa-miR-4635, hsa-miR-323a-3p, hsa-miR-1294, hsa-miR-8085, hsa-miR-6872-3p, hsa-miR-4693-3p, hsa-miR-6780b-5p, hsa-miR-4652-3p,
hsa-miR-3934-5p, hsa-miR-6848-3p, hsa-miR-484, hsa-miR-6796-3p, hsa-miR-6715b-5p, hsa-miR-7705, hsa-miR-92a-1-5p, hsa-miR-3190-5p, hsa-miR-3926, hsa-miR-149-3p, hsa-miR-4441, hsa-miR-381-3p, hsa-miR-6843-3p, hsa-miR-5699-3p, hsa-miR-3155b, hsa-miR-300, hsa-miR-6757-5p, hsa-miR-505-3p, hsa-miR-6864-3p, hsa-miR-3157-5p, hsa-miR-340-5p, hsa-miR-6867-5p, hsa-miR-664b-3p, hsa-miR-6805-5p, hsa-miR-4649-5p,
hsa-miR-655-5p, hsa-miR-377-5p, hsa-miR-4425, hsa-miR-6818-3p, hsa-miR-4269, hsa-miR-6788-5p, hsa-miR-155-5p, hsa-miR-7162-5p, hsa-miR-4725-3p, hsa-miR-6124, hsa-miR-3974, hsa-miR-135a-5p, hsa-miR-27b-5p, hsa-miR-372-5p, hsa-miR-193b-3p, hsa-miR-766-3p, hsa-miR-6131, hsa-miR-34a-3p, hsa-miR-4778-5p, hsa-miR-4692, hsa-miR-451b, hsa-miR-6512-3p, hsa-miR-4294, hsa-miR-3686, hsa-miR-5011-5p,
hsa-miR-634, hsa-miR-6732-3p, hsa-miR-4763-3p, hsa-miR-7977, hsa-miR-5003-3p, hsa-miR-30c-1-3p, hsa-miR-6785-5p, hsa-miR-6754-5p, hsa-miR-136-3p, hsa-miR-4704-3p, hsa-miR-6783-5p, hsa-miR-1273h-5p, hsa-miR-4742-5p, hsa-miR-548c-3p, hsa-miR-616-5p, hsa-miR-567, hsa-miR-335-5p, hsa-miR-6889-5p, hsa-miR-433-5p, hsa-miR-508-5p, hsa-miR-10b-5p, hsa-miR-339-5p, hsa-miR-4504, hsa-miR-3133, hsa-miR-511-3p,
hsa-miR-99a-3p, hsa-miR-208b-5p, hsa-miR-6815-5p, hsa-miR-4781-3p, hsa-miR-3689a-3p, hsa-miR-889-5p, hsa-miR-30c-2-3p, hsa-miR-4668-3p, hsa-miR-4728-5p, hsa-miR-516a-3p, hsa-miR-6883-5p, hsa-miR-6895-3p, hsa-miR-579-3p, hsa-miR-3064-3p, hsa-miR-6777-5p, hsa-miR-373-5p, hsa-miR-6871-5p, hsa-miR-6761-5p, hsa-miR-3155a, hsa-miR-7150, hsa-miR-573, hsa-miR-4501, hsa-miR-593-3p, hsa-miR-371b-5p, hsa-miR-4696,
hsa-miR-4735-5p, hsa-miR-3184-3p, hsa-miR-1915-3p, hsa-miR-4432, hsa-miR-1277-5p, hsa-miR-670-3p, hsa-miR-190b-5p, hsa-miR-7106-5p, hsa-miR-4751, hsa-miR-374a-3p, hsa-miR-6731-5p, hsa-miR-454-3p, hsa-miR-135b-5p, hsa-miR-190a-5p, hsa-miR-5583-3p, hsa-miR-3613-3p, hsa-miR-4486, hsa-miR-9-5p, hsa-miR-6882-5p, hsa-miR-26b-5p, hsa-miR-4267, hsa-miR-6799-5p, hsa-miR-320a-3p, hsa-miR-218-5p, hsa-miR-4691-3p,
hsa-miR-30b-3p, hsa-miR-4742-3p, hsa-let-7e-5p, hsa-miR-223-5p, hsa-miR-3672, hsa-miR-516b-3p, hsa-miR-4684-5p, hsa-miR-125a-3p, hsa-miR-6846-5p, hsa-miR-6878-5p, hsa-miR-4720-3p, hsa-miR-5587-5p
